# spermatogenic failure 70

Organism: Xenopus tropicalis
Source: Alliance of Genome Resources disease annotations
Evidence codes: IEA electronic annotation

A spermatogenic failure characterized by azoospermia or sperm immotility and necrozoospermia that has material basis in homozygous mutation in the PDHA2 gene on chromosome 4q22.3.

Associated genes (1):
- pdha1 (pyruvate dehydrogenase E1 alpha 1 subunit): implicated via orthology, IEA based on PDHA2 (Hsa)

Identifier: DOID:0070569
Synonyms: SPGF70
Parent terms: is a autosomal recessive disease; is a spermatogenic failure
